# primary ovarian insufficiency 12

Organism: Homo sapiens
Source: Rat Genome Database disease ontology annotations
Evidence codes: IAGP association of genotype and phenotype; ISS sequence or structural similarity

A primary ovarian insufficiency that has material basis in homozygous mutation in the SYCE1 gene on chromosome 10q26.

Genes annotated directly (1):
- SYCE1 (synaptonemal complex central element protein 1): IAGP from ClinVar; IAGP from OMIM; IAGP from ClinVar PMID:25741868; 1 more

Identifier: DOID:0080869
Synonyms: POF12; premature ovarian failure 12
Parent terms: is a autosomal recessive disease; is a primary ovarian insufficiency
